Organism: Mus musculus
Source: Rat Genome Database disease ontology annotations
Further genes annotated only to more specific terms: 623
Evidence codes: IAGP association of genotype and phenotype; ISO sequence orthology

Genes annotated directly (8):
- Aga (aspartylglucosaminidase): susceptibility, ISO PMID:1703489
- Arsa (arylsulfatase A): ISO from ClinVar PMID:16678723
- Ctsa (cathepsin A): ISO PMID:8514852
- Gla (galactosidase, alpha): ISO PMID:29563343
- Glb1 (galactosidase, beta 1): ISO from ClinVar PMID:15714521
- Neu1 (neuraminidase 1): ISO from ClinVar PMID:10767332
- Slc17a5 (solute carrier family 17 (anion/sugar transporter), member 5): IAGP from MouseDO
- Smpd1 (sphingomyelin phosphodiesterase 1, acid lysosomal): ISO from ClinVar PMID:15877209

Disease: lysosomal storage disease
An inherited metabolic disorder that involve an abnormal accumulation of substances inside the lysosome resulting from defects in lysosomal function.
Identifier: DOID:3211
Synonyms: disorder of lysosomal enzyme; inborn lysosomal enzyme disorder; lysosomal enzyme disorder; lysosomal enzyme disorders; lysosomal storage diseases; lysosomal storage metabolism disorder
Parent terms: is a inherited metabolic disorder
Child terms with annotated genes: Danon disease (1); aspartylglucosaminuria (1); pycnodysostosis (2); galactosialidosis (1); Schindler disease (1); cystinosis (2); mucopolysaccharidosis (26); beta-mannosidosis (2); Mannosidase Deficiency Diseases (3); HYPOPIGMENTATION, ORGANOMEGALY, AND DELAYED MYELINATION AND DEVELOPMENT (1); Vacuolar Myopathy (4); Lysosomal Storage Diseases, Nervous System (68); lipid storage disease (587)
